Organism: Caenorhabditis elegans
Source: WormBase anatomy annotations

Genes expressed here (5):
- ceh-37 (Homeobox domain-containing protein;Homeobox protein ceh-37): WBPaper00046864
- egl-18 (Putative transcription factor egl-18): WBPaper00004833
- elt-6 (Transcription factor elt-6): WBPaper00004833
- hcp-3 (Histone H3-like centromeric protein hcp-3): uncertain, WBPaper00005281
- hlh-2 (Helix-loop-helix protein hlh-2): WBPaper00002826

Genes expressed here: WBPaper00040986 (31):
- aptf-4 (Transcription factor aptf-4)
- attf-2 (AT hook Transcription Factor family)
- B0310.2 (C2H2-type domain-containing protein;Putative zinc finger protein B0310.2)
- C25D7.10 (TPT domain-containing protein)
- ceh-32 (Homeobox protein ceh-32)
- cnd-1 (Neurogenic differentiation factor 1)
- dhhc-10 (Palmitoyltransferase)
- dpl-1 (Transcription factor dpl-1)
- eef-1A.1 (Elongation factor 1-alpha)
- egl-27 (Egg-laying defective protein 27;GATA-type domain-containing protein)
- eor-1 (C2H2-type domain-containing protein;Zinc finger protein)
- F16B12.6 (DUF7747 domain-containing protein)
- fkh-4 (Forkhead box protein fkh-4)
- hmg-1.2 (High mobility group protein 1.2)
- isw-1 (Chromatin-remodeling complex ATPase chain isw-1)
- lin-13 (Zinc finger protein lin-13)
- lsy-27 (Zinc finger protein lsy-27)
- madf-10 (MADF domain-containing protein)
- mep-1 (MOG interacting and ectopic P-granules protein 1)
- mml-1 (BHLH domain-containing protein;Protein WBSCR14 homolog)
- nfyb-1 (Nuclear transcription factor Y subunit nfyb-1)
- sdc-2 (Sex determination and dosage compensation protein sdc-2)
- sdz-38 (C2H2-type domain-containing protein)
- sea-1 (T-box transcription factor 18)
- skr-8 (Skp1-related protein)
- swsn-7 (ARID domain-containing protein;SWI/SNF chromatin remodeling complex subunit swsn-7)
- tbx-11 (Putative T-box protein 11)
- tbx-37 (T-box protein 37)
- tbx-8 (T-box transcription factor tbx-8)
- tbx-9 (T-box transcription factor tbx-9)
- ZK185.1 (C2H2-type domain-containing protein;Coiled-coil domain-containing protein 52)

Structure: ABarpapa
embryonic cell
Identifier: WBbt:0006603
Parent terms: is a embryonic cell
